Structure: vasculature of oviduct
Species: Mus musculus
Database: Alliance of Genome Resources curated wild-type expression
Identifier: EMAPA:30809
Parent terms: part of oviduct
Aspect: anatomical structure

Genes expressed here (2):
- Cd248 (CD248 antigen, endosialin): (TS28, knock-in reporter) PMID:21402174
- Mgp (matrix Gla protein): (TS28, RNA in situ)
